angioedema, hereditary, 7
Homo sapiens, GenCC gene-disease validity submissions

Identifier: MONDO:0025713

Genes (1):
- MYOF (myoferlin): limited (unknown, Labcorp Genetics (formerly Invitae)) PMID:32542751; limited (autosomal dominant, PanelApp Australia) PMID:32542751
